Structure: ABplaapaaa
Species: Caenorhabditis elegans
Database: Alliance of Genome Resources curated wild-type expression
Description: embryonic cell
Identifier: WBbt:0006069
Parent terms: is a embryonic cell

Genes expressed here (3):
- egl-18 (Putative transcription factor egl-18): (Nematoda Life Stage, in situ reporter) PMID:11532911
- elt-6 (Transcription factor elt-6): (Nematoda Life Stage, in situ reporter) PMID:11532911
- ten-1 (EGF-like domain-containing protein;Teneurin-1;Tox-GHH domain-containing protein): (Nematoda Life Stage, in situ reporter) PMID:15936327
